# 3-dehydrosphinganine reductase activity

Organism: Xenopus tropicalis
Source: Gene Ontology annotations
Aspect: molecular function
Evidence codes: IBA biological aspect of ancestor; IEA electronic annotation

Catalysis of the reaction: NADP+ + sphinganine = 3-dehydrosphinganine + H+ + NADPH.

Genes annotated directly (1):
- kdsr (3-ketodihydrosphingosine reductase): enables, IEA; IBA

Identifier: GO:0047560
Parent terms: is a oxidoreductase activity, acting on the CH-OH group of donors, NAD or NADP as acceptor
